follicular lymphoma
Mus musculus, Alliance of Genome Resources disease annotations

A B-cell lymphoma that is characterized as an indolent non-Hodgkin's lymphoma and has material basis in follicle center B-cells (centrocytes and centroblasts).

Identifier: DOID:0050873
Synonyms: BCL2 apoptosis regulator; Brill Symmers disease; Follicular Large Cell Lymphoma; follicular large-cell lymphomas; Follicular Lymphomas; Follicular Mixed Cell Lymphoma
Parent terms: is a B-cell lymphoma
Evidence codes: IEA electronic annotation; TAS traceable author statement

Associated genes (12):
- Atp6v1b1 (ATPase, H+ transporting, lysosomal V1 subunit B1): implicated via orthology, IEA based on VMA2 (Sce)
- Atp6v1b2 (ATPase, H+ transporting, lysosomal V1 subunit B2): implicated via orthology, IEA based on VMA2 (Sce)
- Bcl2 (B cell leukemia/lymphoma 2): implicated via orthology, IEA based on BCL2 (Hsa)
- Cd40 (CD40 antigen): implicated via orthology, IEA based on CD40 (Hsa)
- Cd40lg (CD40 ligand): implicated via orthology, IEA based on CD40LG (Hsa)
- Cd79b (CD79B antigen): implicated via orthology, IEA based on CD79B (Hsa)
- Irf4 (interferon regulatory factor 4): marker via orthology, IEA based on IRF4 (Hsa)
- Kdsr (3-ketodihydrosphingosine reductase): implicated via orthology, IEA based on KDSR (Hsa)
- Rarres1 (retinoic acid receptor responder (tazarotene induced) 1): implicated, TAS (Rarres1<tm1d(KOMP)Wtsi>) PMID:35541897; TAS (Rarres1<tm1.2Mhl>) PMID:35541897
- Rragc (Ras-related GTP binding C): implicated via orthology, IEA based on GTR2 (Sce)
- Rragd (Ras-related GTP binding D): implicated via orthology, IEA based on GTR2 (Sce)
- Vma21 (VMA21 vacuolar H+-ATPase homolog (S. cerevisiae)): implicated via orthology, IEA based on VMA21 (Sce)
